GO term: membrane protein intracellular domain proteolysis
Species: Canis lupus familiaris
Database: Gene Ontology annotations
Description: The proteolytic cleavage of a transmembrane protein leading to the release of an intracellular domain.
Identifier: GO:0031293
Parent terms: is a membrane protein proteolysis
Aspect: biological process
Evidence codes: IBA biological aspect of ancestor; IEA electronic annotation; ISS sequence or structural similarity

Genes annotated directly (2):
- MBTPS2 (membrane bound transcription factor peptidase, site 2): involved in, IBA; IEA
- TGFB1 (transforming growth factor beta 1): involved in, IEA; ISS

Genes annotated directly: involved in, IEA (6):
APH1A NCSTN PSENEN RHBDD1 SPPL2B SPPL2C
